Organism: Homo sapiens
Source: miEAA, GO Annotations indirect mature

microRNAs (45):
- hsa-miR-431-5p
- hsa-miR-92a-3p
- hsa-miR-128-3p
- hsa-miR-6760-3p
- hsa-miR-34a-5p
- hsa-miR-500a-3p
- hsa-let-7g-3p
- hsa-miR-1303
- hsa-miR-200c-3p
- hsa-miR-1208
- hsa-miR-4755-3p
- hsa-miR-4701-5p
- hsa-miR-34c-3p
- hsa-miR-92b-3p
- hsa-miR-4438
- hsa-miR-483-5p
- hsa-miR-548s
- hsa-miR-135b-3p
- hsa-miR-3929
- hsa-miR-3924
- hsa-let-7a-2-3p
- hsa-miR-27b-3p
- hsa-miR-4435
- hsa-miR-1-3p
- hsa-miR-5680
- hsa-miR-181a-5p
- hsa-miR-588
- hsa-miR-203a-3p
- hsa-miR-26b-5p
- hsa-miR-584-5p
- hsa-miR-3187-3p
- hsa-miR-4478
- hsa-miR-19b-3p
- hsa-miR-93-3p
- hsa-miR-193b-5p
- hsa-miR-3674
- hsa-miR-200b-3p
- hsa-miR-106b-5p
- hsa-miR-222-3p
- hsa-miR-6806-5p
- hsa-miR-125a-3p
- hsa-miR-5580-3p
- hsa-miR-27a-3p
- hsa-miR-335-5p
- hsa-miR-19a-3p

microRNA set: negative regulation of oxidative stress-induced cell death (GO:1903202)
